Organism: Saccharomyces cerevisiae
Source: TFLink, small-scale evidence

Targets (11):
- ARO9 (aromatic-amino-acid:2-oxoglutarate transaminase): Identification by mass spectrometry [Yeastract]; PMID 23388641, 24170807
- CTT1 (catalase T): northern blot [Yeastract]; PMID 24170807, 10409737
- FLO1 (flocculin FLO1): reverse transcription pcr [Yeastract]; PMID 18001350, 24170807
- FLO11 (Flo11p): Identification by mass spectrometry,northern blot,quantitative reverse transcription pcr,reverse transcription pcr,tag visualisation by enzyme assay [Yeastract]; PMID 15466424, 10515942, 8710886, 20333241, 23388641, 24170807 and 2 more
- GLO1 (lactoylglutathione lyase GLO1): northern blot [Yeastract]; PMID 15773992, 24170807
- GPD1 (glycerol-3-phosphate dehydrogenase (NAD(+)) GPD1): chromatin immunoprecipitation array,northern blot [Yeastract]; PMID 24170807, 19487574, 10409737, 15773992
- GPP2 (glycerol-1-phosphatase GPP2): northern blot [Yeastract]; PMID 24170807, 10409737
- GRE3 (trifunctional aldehyde reductase/xylose reductase/glucose 1-dehydrogenase (NADP(+))): northern blot [Yeastract]; PMID 15773992, 24170807
- HSP12 (lipid-binding protein HSP12): chromatin immunoprecipitation array,northern blot [Yeastract]; PMID 24170807, 19487574, 10409737
- MSB2 (Msb2p): quantitative reverse transcription pcr [Yeastract]; PMID 24170807, 20333241
- TDH1 (glyceraldehyde-3-phosphate dehydrogenase (phosphorylating) TDH1): chromatin immunoprecipitation array,northern blot [Yeastract]; PMID 24170807, 19487574, 10409737, 15773992

Transcription factor: MSN1 (Msn1p)
